Organism: Homo sapiens
Source: Harmonizome dataset GO Biological Process Annotations 2023
Set type: biological process
Association: gene-biological process associations from curated gene annotations
Measurement: association by literature curation

Genes (54):
BCAP31 MFF TOMM20 SLC25A31 FIS1 BNIP3 OXA1L ABCB10 TIMM44 STARD3 PPIF TIMM23 PINK1 SLC25A13 PRKN AIP TIMM9 BCL2 TOMM34 FBXO7 TOMM22 TIMM17B BCS1L FLVCR1 VPS35
MTX2 TOMM5 SLC25A20 SLC25A4 DNAJC19 BAD KIFBP MAIP1 BAK1 PITRM1 SLC25A5 MGARP HSP90AA1 TIMM17A TOMM7 TIMM8B SPG7 TIMM10 MFN2 TIMM13 PMAIP1 TOMM70 TSPO SLC25A24 TOMM40
GDAP1 BCL2L1 SLC25A16 COX18

Set: mitochondrial transport
Transport of substances into, out of or within a mitochondrion. (Gene Ontology, GO_0006839)
Link: http://amigo.geneontology.org/amigo/term/GO_0006839
